microRNA set: AP000662.4
Species: Homo sapiens
Database: miEAA, NPInter precursor

microRNAs (1):
- hsa-mir-29c
